GO0060761 negative regulation of response to cytokine stimulus
Homo sapiens, miEAA, miRWalk GO mature

microRNAs (16):
- hsa-miR-107
- hsa-miR-145-5p
- hsa-miR-10b-5p
- hsa-miR-25-3p
- hsa-miR-130a-3p
- hsa-miR-296-3p
- hsa-miR-128-3p
- hsa-miR-124-3p
- hsa-miR-744-5p
- hsa-miR-137-3p
- hsa-miR-135b-5p
- hsa-miR-103a-3p
- hsa-miR-335-5p
- hsa-miR-214-3p
- hsa-miR-30b-5p
- hsa-miR-143-3p
